regulation of receptor internalization
Mus musculus, Gene Ontology annotations

Any process that modulates the frequency, rate or extent of receptor internalization.

Identifier: GO:0002090
Parent terms: is a regulation of receptor-mediated endocytosis
Regulates: regulates receptor internalization
Child terms with annotated genes: negative regulation of receptor internalization (17); positive regulation of receptor internalization (36); regulation of postsynaptic neurotransmitter receptor internalization (44); regulation of G protein-coupled receptor internalization (6)
Aspect: biological process
Evidence codes: IBA biological aspect of ancestor; IDA direct assay; IEA electronic annotation; IMP mutant phenotype; ISO sequence orthology; ISS sequence or structural similarity

Genes annotated directly (9):
- Napb (N-ethylmaleimide sensitive fusion protein attachment protein beta): involved in, ISO
- Flot1 (flotillin 1): involved in, IMP (has input Slc6a3; happens during protein kinase C signaling) PMID:21399631; IBA
- Rspo1 (R-spondin 1): involved in, ISO
- Mkln1 (muskelin 1, intracellular mediator containing kelch motifs): involved in, ISS; ISO
- Arap1 (ArfGAP with RhoGAP domain, ankyrin repeat and PH domain 1): involved in, ISS; ISO
- Dkk1 (dickkopf WNT signaling pathway inhibitor 1): involved in, IEA; ISO
- Nsf (N-ethylmaleimide sensitive fusion protein): involved in, ISO
- Arf1 (ARF GTPase 1): involved in, ISS; ISO
- Sh3gl2 (SH3-domain GRB2-like 2): acts upstream of or within, IDA PMID:16164598

Shown not to apply (1):
Synj2bp

Further genes annotated to more specific terms (92):
- Pip5k1c (phosphatidylinositol-4-phosphate 5-kinase, type 1 gamma)
- Tspan7 (tetraspanin 7)
- Vac14 (Vac14 homolog (S. cerevisiae))
- Pcsk9 (proprotein convertase subtilisin/kexin type 9)
- Arrb2 (arrestin, beta 2)
- Pacsin1 (protein kinase C and casein kinase substrate in neurons 1)
- Ntf3 (neurotrophin 3)
- Lrpap1 (low density lipoprotein receptor-related protein associated protein 1)
- Grem1 (gremlin 1, DAN family BMP antagonist)
- Synj1 (synaptojanin 1)
- Ankrd13d (ankyrin repeat domain 13 family, member D)
- Wnt3a (WNT family member 3A)
- Lrrtm2 (leucine rich repeat transmembrane neuronal 2)
- App (amyloid beta precursor protein)
- Numb (NUMB endocytic adaptor protein)
- Rnf216 (ring finger protein 216)
- Egf (epidermal growth factor)
- Sdcbp (syndecan binding protein)
- Lrrtm1 (leucine rich repeat transmembrane neuronal 1)
- Cd63 (CD63 antigen)
- Nedd4l (neural precursor cell expressed, developmentally down-regulated gene 4-like)
- Dlg4 (discs large MAGUK scaffold protein 4)
- Rala (Ras like proto-oncogene A)
- Ppp3r1 (protein phosphatase 3, regulatory subunit B, alpha isoform (calcineurin B, type I))
- Usp46 (ubiquitin specific peptidase 46)
- Rabep1 (rabaptin, RAB GTPase binding effector protein 1)
- Sfrp4 (secreted frizzled-related protein 4)
- Atad1 (ATPase family, AAA domain containing 1)
- Iqsec1 (IQ motif and Sec7 domain 1)
- Nedd4 (neural precursor cell expressed, developmentally down-regulated 4)
- Syt17 (synaptotagmin XVII)
- Ahi1 (Abelson helper integration site 1)
- Akap5 (A kinase anchor protein 5)
- Plcg2 (phospholipase C, gamma 2)
- Hip1 (huntingtin interacting protein 1)
- Fmr1 (fragile X messenger ribonucleoprotein 1)
- Synj2bp (synaptojanin 2 binding protein)
- Pick1 (protein interacting with C kinase 1)
- Dtnbp1 (dystrobrevin binding protein 1)
- Susd4 (sushi domain containing 4)
- Drd2 (dopamine receptor D2)
- Vegfa (vascular endothelial growth factor A)
- Rnf34 (ring finger protein 34)
- Ankrd13b (ankyrin repeat domain 13b)
- Mtmr2 (myotubularin related protein 2)
- Mib2 (mindbomb E3 ubiquitin protein ligase 2)
- Iqsec3 (IQ motif and Sec7 domain 3)
- Drd3 (dopamine receptor D3)
- Rin3 (Ras and Rab interactor 3)
- Arrb1 (arrestin, beta 1)
- Insr (insulin receptor)
- Ophn1 (oligophrenin 1)
- Ptpn5 (protein tyrosine phosphatase, non-receptor type 5)
- Pard3 (par-3 family cell polarity regulator)
- Tamalin (trafficking regulator and scaffold protein tamalin)
- Wdr54 (WD repeat domain 54)
- Ankrd13a (ankyrin repeat domain 13a)
- Anxa2 (annexin A2)
- Cblb (Cbl proto-oncogene b)
- Ubqln2 (ubiquilin 2)
- Mdm2 (MDM2 proto-oncogene)
- Gsg1l (GSG1-like)
- Necab2 (N-terminal EF-hand calcium binding protein 2)
- Hap1 (huntingtin-associated protein 1)
- Itgb3 (integrin beta 3)
- Drd4 (dopamine receptor D4)
- Syne1 (spectrin repeat containing, nuclear envelope 1)
- Apln (apelin)
- Arc (activity regulated cytoskeletal-associated protein)
- Hamp2 (hepcidin antimicrobial peptide 2)
- Syk (spleen tyrosine kinase)
- Rnf220 (ring finger protein 220)
- Hamp (hepcidin antimicrobial peptide)
- Plk2 (polo like kinase 2)
- Lrp1 (low density lipoprotein receptor-related protein 1)
- Magi2 (membrane associated guanylate kinase, WW and PDZ domain containing 2)
- Apela (apelin receptor early endogenous ligand)
- Hpca (hippocalcin)
- Nrg1 (neuregulin 1)
- Angpt1 (angiopoietin 1)
- Tbc1d5 (TBC1 domain family, member 5)
- Lpar1 (lysophosphatidic acid receptor 1)
- Atxn2 (ataxin 2)
- Ap2m1 (adaptor-related protein complex 2, mu 1 subunit)
- Sele (selectin, endothelial cell)
- Sirt2 (sirtuin 2)
- Dab2 (disabled 2, mitogen-responsive phosphoprotein)
- Iqsec2 (IQ motif and Sec7 domain 2)
- Ncdn (neurochondrin)
- Aplnr (apelin receptor)
- Efnb2 (ephrin B2)
- Scrib (scribbled planar cell polarity)
